Genes whose expression is altered by SARS-COV-2 infection
Homo sapiens, Enrichr library COVID-19 Related Gene Sets 2021

Set type: gene sets from coronavirus studies: infection signatures, host interactors and screen hits
Resource: https://maayanlab.cloud/covid19/

Genes (118):
KRT6A, HSP90AA1, ACTN4, P4HB, SLC7A11, RPS27A, OAS2, STAT1, EEF1A1, GAPDH, KRT19, LDHA, RPL28, TPI1, TNFAIP2, EREG, NQO1, ABCC3, RPS4X, TUBB4B, TOP2A, ACTB, RPS6, ATP1B1, VIM,
RPL9, RPS3A, ANXA2, TMSB4X, ASPH, FADS2, PSAT1, RPL7, KRT18, RPS20, S100A2, SERPINA3, PFN1, NAP1L1, CALR, RPL10, TUBA1B, ENO1, AKR1C2, YWHAZ, PSMD3, RPL7A, AHNAK, HNRNPA2B1, DCBLD2,
SPTBN1, FTL, ALDH3A1, PPIA, KRT23, CD24, IER3, LCN2, CPLX2, EIF5A, AKR1B10, LAMB3, ANTXR1, TIPARP, PMEPA1, TUBB, PABPC1, ACE2, ACTG1, JUN, KRT81, PGK1, YBX1, FTH1, MYL6,
RPL26, STC2, IGFBP3, RPL23, PKM, TXNIP, DHCR24, CRIM1, HMGA1, HSP90AB1, RNF213, PPP1R15A, CFL1, LIF, EEF2, FLNB, S100A6, IGFBP4, TRAM1, ALDH1A1, IFIT2, SERPINE1, ATF4, RPL5, ITGA3,
MTHFD2, RPS19, DDIT4, KRT5, ASNS, LAMC2, FASN, ERBB2, ITGA2, G6PD, STARD3, GPX2, RPL4, VEGFA, SQSTM1, SLC38A2, RPL12, NAMPT
